Organism: Drosophila melanogaster
Source: Alliance of Genome Resources curated wild-type expression

Genes expressed here (19):
- ap (apterous): (adult stage, in situ reporter) PMID:26765103
- bab1 (bric a brac 1): (adult stage, in situ reporter) PMID:26765103
- Gr64b (Gustatory receptor 64b): (adult stage, in situ reporter) PMID:25702577
- Gr64f (Gustatory receptor 64f): (adult stage, in situ reporter) PMID:25702577
- Ir21a (Ionotropic receptor 21a): (adult stage, in situ reporter) PMID:30315166
- Ir25a (Ionotropic receptor 25a): (adult stage, in situ reporter) PMID:30315166
- Ir68a (Ionotropic receptor 68a): (adult stage, in situ reporter) PMID:30315166
- Ir76b (Ionotropic receptor 76b): (adult stage, in situ reporter) PMID:30315166
- Ir92a (Ionotropic receptor 92a): (adult stage, in situ reporter) PMID:30315166
- Ir93a (Ionotropic receptor 93a): (adult stage, in situ reporter) PMID:30315166
- Or47b (Odorant receptor 47b): (adult stage, in situ reporter) PMID:20551440
- Orco (Odorant receptor co-receptor): (adult stage, in situ reporter) PMID:15210116
- OS9 (Olfactory-specific 9): (adult stage, immunohistochemistry) PMID:8021646
- Root (Rootletin): (adult stage, immunohistochemistry) PMID:26483560
- sNPF (short neuropeptide F precursor): (adult stage, immunohistochemistry) PMID:23760890; (adult stage, immunohistochemistry) PMID:20575072
- sNPF-R (short neuropeptide F receptor): (adult stage, in situ reporter) PMID:23760890
- TkR99D (Tachykinin-like receptor at 99D): (adult stage, immunohistochemistry) PMID:19625621
- Tmc (Transmembrane channel-like): (adult stage, in situ reporter) PMID:27298354
- TrpA1 (Transient receptor potential cation channel A1): (pharate adult stage P8, in situ reporter) PMID:20797863; (pharate adult stage P9, in situ reporter) PMID:20797863

Further genes annotated to more specific terms (81):
- Ir64a (Ionotropic receptor 64a)
- Gr10a (Gustatory receptor 10a)
- dpr6 (defective proboscis extension response 6)
- Or67d (Odorant receptor 67d)
- Snmp1 (Sensory neuron membrane protein 1)
- Or67a (Odorant receptor 67a)
- Or85f (Odorant receptor 85f)
- Xbp1 (X box binding protein-1)
- dpr2 (defective proboscis extension response 2)
- Or65c (Odorant receptor 65c)
- Or10a (Odorant receptor 10a)
- Or98b (Odorant receptor 98b)
- Ir41a (Ionotropic receptor 41a)
- Or85d (Odorant receptor 85d)
- Ir75a (Ionotropic receptor 75a)
- DIP-epsilon (Dpr-interacting protein epsilon)
- Or67c (Odorant receptor 67c)
- Or19a (Odorant receptor 19a)
- Or22b (Odorant receptor 22b)
- Or85e (Odorant receptor 85e)
- Ir8a (Ionotropic receptor 8a)
- Or49b (Odorant receptor 49b)
- Ir75d (Ionotropic receptor 75d)
- Or35a (Odorant receptor 35a)
- Or23a (Odorant receptor 23a)
- dpr10 (defective proboscis extension response 10)
- ATP8B (ATPase 8B)
- Or33c (Odorant receptor 33c)
- pdm3 (pou domain motif 3)
- Or82a (Odorant receptor 82a)
- Or2a (Odorant receptor 2a)
- Or46a (Odorant receptor 46a)
- Or7a (Odorant receptor 7a)
- Or47a (Odorant receptor 47a)
- Ir31a (Ionotropic receptor 31a)
- onecut (onecut)
- Or65a (Odorant receptor 65a)
- Or71a (Odorant receptor 71a)
- dpr11 (defective proboscis extension response 11)
- Or92a (Odorant receptor 92a)
- Or42b (Odorant receptor 42b)
- Or13a (Odorant receptor 13a)
- Or42a (Odorant receptor 42a)
- Ten-m (Tenascin major)
- Or19b (Odorant receptor 19b)
- Or43a (Odorant receptor 43a)
- Or43b (Odorant receptor 43b)
- Or49a (Odorant receptor 49a)
- dpr16 (defective proboscis extension response 16)
- DIP-eta (Dpr-interacting protein eta)
- Or88a (Odorant receptor 88a)
- acj6 (abnormal chemosensory jump 6)
- ato (atonal)
- Ir84a (Ionotropic receptor 84a)
- DIP-theta (Dpr-interacting protein theta)
- Eip93F (Ecdysone-induced protein 93F)
- DIP-delta (Dpr-interacting protein delta)
- Or98a (Odorant receptor 98a)
- Ir76a (Ionotropic receptor 76a)
- Or69a (Odorant receptor 69a)
- dpr5 (defective proboscis extension response 5)
- Or59c (Odorant receptor 59c)
- ppk23 (pickpocket 23)
- Or56a (Odorant receptor 56a)
- Or83c (Odorant receptor 83c)
- rn (rotund)
- Or65b (Odorant receptor 65b)
- Ten-a (Tenascin accessory)
- dpr9 (defective proboscis extension response 9)
- Or67b (Odorant receptor 67b)
- Or85b (Odorant receptor 85b)
- Or85a (Odorant receptor 85a)
- dpr8 (defective proboscis extension response 8)
- Fer1 (48 related 1)
- ppk25 (pickpocket 25)
- Or22a (Odorant receptor 22a)
- dpr3 (defective proboscis extension response 3)
- Or59b (Odorant receptor 59b)
- amos (absent MD neurons and olfactory sensilla)
- Or9a (Odorant receptor 9a)
- fru (fruitless)

Structure: adult antennal olfactory receptor neuron
Odorant receptor neuron (ORN) whose dendrite transduces signals from an antennal sensillum. The axons of these neurons fasciculate in the antennal nerve and innervate the antennal lobe.
Identifier: FBbt:00007352
Synonyms: antennal ORN
Parent terms: is a adult olfactory receptor neuron; is a adult antennal lobe receptor neuron
Child terms with annotated genes: antennal olfactory receptor neuron of basiconic sensillum (35); antennal olfactory receptor neuron of trichoid sensillum (29); antennal olfactory receptor neuron of intermediate sensillum (21); antennal olfactory receptor neuron of coeloconic sensillum (25); antennal olfactory receptor neuron of grooved sensillum of sacculus (2); adult olfactory receptor neuron Or59c (2); adult olfactory receptor neuron Or33c/85e (2); adult olfactory receptor neuron Or71a (2); adult olfactory receptor neuron Or42a (2); adult olfactory receptor neuron Or85d (2); adult olfactory receptor neuron Or46aA (1)
